# infantile cerebellar-retinal degeneration

Organism: Xenopus laevis
Source: Alliance of Genome Resources disease annotations
Evidence codes: IEA electronic annotation

A neurodegenerative disease that is characterized by onset between ages 2 and 6 months of truncal hypotonia, athetosis, seizures, and ophthalmologic abnormalities, particularly optic atrophy and retinal degeneration.

Associated genes (2):
- aco2.L (aconitase 2 L homeolog): implicated via orthology, IEA based on ACO2 (Hsa)
- aco2.S (aconitase 2 S homeolog): implicated via orthology, IEA based on ACO2 (Hsa)

Identifier: DOID:0050883
Synonyms: ICRD
Parent terms: is a autosomal recessive disease; is a optic atrophy; is a retinal degeneration; is a Psychomotor Disorders; is a Athetosis; is a primary cerebellar degeneration
